abnormal exocrine gland morphology
Mus musculus, Mouse Genome Informatics, Mammalian Phenotype annotations of single-gene genotypes

any structural anomaly of any of the glands of the exocrine system that secrete their essential product by way of a duct to some environment external to itself, either inside the body or on a surface of the body; the duct portion may be branched (compound) or unbranched (simple); the glandular portion may be tubular or acinar, or may be a mix of the two (tubuloacinar or tubuloalveolar); if the glandular portion branches, then the gland is called a branched gland Typical exocrine glands include sweat glands, salivary glands, mammary glands, stomach, liver, pancreas

Identifier: MP:0013558
Synonyms: abnormal duct gland morphology; abnormal ducted gland morphology; abnormal glandula exocrine morphology
Parent terms: is a abnormal gland morphology
Child terms with annotated genes: abnormal crypts of Lieberkuhn morphology (117); abnormal sweat gland morphology (8); abnormal lacrimal gland morphology (21); abnormal gastric gland morphology (32); abnormal serous gland morphology (69); abnormal olfactory gland morphology (1); abnormal male accessory sex gland morphology (344); abnormal holocrine gland morphology (82); abnormal merocrine gland morphology (99); abnormal apocrine gland morphology (207); abnormal nasal gland morphology (7); abnormal mucous gland morphology (31)
Further genes annotated only to more specific terms: 849

Genes whose perturbation gives this phenotype (5):
- Gnptab (N-acetylglucosamine-1-phosphate transferase, alpha and beta subunits): Gnptab<Gt(OST97730)Lex>/Gnptab<Gt(OST97730)Lex> PMID:17962477
- Gcgr (glucagon receptor): Gcgr<tm1Jcp>/Gcgr<tm1Jcp> PMID:21853126
- Traf3ip2 (TRAF3 interacting protein 2): Traf3ip2<tm1.1Lix>/Traf3ip2<tm1.1Lix> PMID:18624351
- Eda (ectodysplasin-A): Eda<Ta-43H>/Y
- Ccr7 (C-C motif chemokine receptor 7): Ccr7<tm1Rfor>/Ccr7<tm1Rfor> PMID:16473829
